# CCAGAUA

Organism: Rattus norvegicus
Source: miEAA, miRBase Seed family mature

microRNAs (1):
- rno-miR-488-5p
